catalase activity
Drosophila melanogaster, Gene Ontology annotations

Catalysis of the reaction: 2 H2O2 = O2 + 2 H2O.

Identifier: GO:0004096
Synonyms: catalase reaction
Parent terms: is a peroxidase activity
Aspect: molecular function
Evidence codes: IBA biological aspect of ancestor; IDA direct assay; IEA electronic annotation; IGI genetic interaction; IMP mutant phenotype; ISS sequence or structural similarity

Genes annotated directly (2):
- Cat (Catalase): enables, IDA PMID:11185567; IDA PMID:2503418; IMP PMID:30185559; IGI with ACOX1 PMID:32169171; 3 more
- CatB (Catalase B): enables, IEA; ISS; IBA
